GO0031077 post embryonic camera type eye development
Homo sapiens, miEAA, miRWalk GO mature

microRNAs (58):
hsa-miR-101-3p hsa-miR-103a-3p hsa-miR-106a-5p hsa-miR-106b-5p hsa-miR-107 hsa-miR-10b-5p hsa-miR-124-3p hsa-miR-125a-5p hsa-miR-126-3p hsa-miR-128-3p hsa-miR-130a-3p hsa-miR-133a-3p hsa-miR-134-5p hsa-miR-135b-5p hsa-miR-137-3p hsa-miR-140-5p hsa-miR-145-5p hsa-miR-147a hsa-miR-149-5p hsa-miR-150-5p hsa-miR-15a-5p hsa-miR-15b-5p hsa-miR-16-5p hsa-miR-17-5p hsa-miR-183-5p
hsa-miR-186-5p hsa-miR-195-5p hsa-miR-200b-3p hsa-miR-200c-3p hsa-miR-205-5p hsa-miR-20a-5p hsa-miR-20b-5p hsa-miR-21-5p hsa-miR-24-3p hsa-miR-25-3p hsa-miR-26b-5p hsa-miR-29b-3p hsa-miR-29c-3p hsa-miR-302d-3p hsa-miR-30b-5p hsa-miR-32-5p hsa-miR-330-3p hsa-miR-335-5p hsa-miR-34a-5p hsa-miR-34b-3p hsa-miR-34b-5p hsa-miR-361-5p hsa-miR-372-3p hsa-miR-373-3p hsa-miR-378a-3p
hsa-miR-383-5p hsa-miR-424-5p hsa-miR-503-5p hsa-miR-504-5p hsa-miR-520g-3p hsa-miR-520h hsa-miR-9-5p hsa-miR-93-5p
